Organism: Homo sapiens
Source: Enrichr library GeDiPNet 2023
Set type: genes associated with a disease
Resource: http://gedipnet.bicnirrh.res.in/

Genes (56):
- ADCY7 (adenylate cyclase 7)
- ADGRL2 (adhesion G protein-coupled receptor L2)
- ANKRD30A (ankyrin repeat domain 30A)
- ANKRD55 (ankyrin repeat domain 55)
- ATG16L1 (autophagy related 16 like 1)
- ATXN2L (ataxin 2 like)
- C1orf141 (chromosome 1 open reading frame 141)
- CACNA1C (calcium voltage-gated channel subunit alpha1 C)
- CARD9 (caspase recruitment domain family member 9)
- CARINH (colitis associated IRF1 antisense regulator of intestinal homeostasis)
- CD19 (CD19 molecule)
- CD81 (CD81 molecule)
- CDK14 (cyclin dependent kinase 14)
- CR2 (complement C3d receptor 2)
- CRB1 (crumbs cell polarity complex component 1)
- CTLA4 (cytotoxic T-lymphocyte associated protein 4)
- DAG1 (dystroglycan 1)
- ERAP2 (endoplasmic reticulum aminopeptidase 2)
- FGF14 (fibroblast growth factor 14)
- FNBP1 (formin binding protein 1)
- FUT2 (fucosyltransferase 2 (H blood group))
- GNG12-AS1 (GNG12, DIRAS3 and WLS antisense RNA 1)
- GPR35 (G protein-coupled receptor 35)
- HAVCR1 (hepatitis A virus cellular receptor 1)
- ICOS (inducible T cell costimulator)
- IGF2-AS (IGF2 antisense RNA)
- IKZF1 (IKAROS family zinc finger 1)
- IL21 (interleukin 21)
- IL23R (interleukin 23 receptor)
- IL2RA (interleukin 2 receptor subunit alpha)
- INS-IGF2 (INS-IGF2 readthrough)
- IRF2BP2 (interferon regulatory factor 2 binding protein 2)
- KANTR (KANTR integral membrane protein)
- LAMB4 (laminin subunit beta 4)
- LINC00993 (long independently transcribed non-coding RNA 993)
- LINC01250 (long independently transcribed non-coding RNA 1250)
- LRRK2 (leucine rich repeat kinase 2)
- LURAP1L (leucine rich adaptor protein 1 like)
- MAN1C1 (mannosidase alpha class 1C member 1)
- MS4A1 (membrane spanning 4-domains A1)
- NFKB1 (nuclear factor kappa B subunit 1)
- NFKB2 (nuclear factor kappa B subunit 2)
- NKD1 (NKD inhibitor of Wnt signaling pathway 1)
- OR14J1 (olfactory receptor family 14 subfamily J member 1)
- PRKCD (protein kinase C delta)
- SMAD3 (SMAD family member 3)
- SNX31 (sorting nexin 31)
- SRPX (sushi repeat containing protein X-linked)
- SUOX (sulfite oxidase)
- TAB3 (TGF-beta activated kinase 1 (MAP3K7) binding protein 3)
- TNFRSF13B (TNF receptor superfamily member 13B)
- TNFRSF13C (TNF receptor superfamily member 13C)
- TNFSF12 (TNF superfamily member 12)
- TNFSF15 (TNF superfamily member 15)
- ZMIZ1 (zinc finger MIZ-type containing 1)
- ZNF630 (zinc finger protein 630)

Gene list: Common Variable Immunodeficiency
